Organism: Rattus norvegicus
Source: miEAA, GO Annotations indirect mature

microRNAs (18):
rno-miR-146a-5p, rno-miR-133a-5p, rno-miR-129-5p, rno-miR-384-5p, rno-miR-542-3p, rno-miR-24-3p, rno-miR-350, rno-miR-34a-5p, rno-miR-338-3p, rno-miR-26b-5p, rno-miR-16-5p, rno-miR-99a-5p, rno-miR-494-3p, rno-miR-27a-3p, rno-miR-93-5p, rno-miR-322-5p, rno-miR-30c-1-3p, rno-miR-290

microRNA set: kinase activity (GO:0016301)
